Set: regulation of lymphocyte apoptotic process
Species: Homo sapiens
Database: Harmonizome dataset GO Biological Process Annotations 2023
Description: Any process that modulates the occurrence or rate of lymphocyte death by apoptotic process. (Gene Ontology, GO_0070228)
Link: http://amigo.geneontology.org/amigo/term/GO_0070228
Set type: biological process
Association: gene-biological process associations from curated gene annotations
Measurement: association by literature curation

Genes (8):
- BIRC7 (baculoviral IAP repeat containing 7)
- BTK (Bruton tyrosine kinase)
- CD274 (CD274 molecule)
- CD3G (CD3 gamma subunit of T-cell receptor complex)
- JAK3 (Janus kinase 3)
- LGALS3 (galectin 3)
- LYN (LYN proto-oncogene, Src family tyrosine kinase)
- PRKD2 (protein kinase D2)
